EST1 17652178 ChIP-ChIP JURKAT Human
Homo sapiens, Enrichr library ChEA 2022

Study: PMID:17652178
Set type: target genes near binding peaks of a transcription factor in ChIP experiments
Resource: https://maayanlab.cloud/chea3/

Genes (597):
AKT1S1 BCAS2 RECQL KLHL20 RPL7L1 RBM25 FEN1 AP2S1 APEX1 EHMT2 AP2M1 SERINC1 ZNF408 SAP30BP PPME1 THAP1 FAM32A ZDHHC5 GNL3L THOC1 SART3 ZNF384 COASY RAB30 RPL6
MMACHC MKRN3 CCT8 DDX49 WDR46 PRPF31 ZNF547 FEM1A IFT20 ZNF84 DNM2 FGD6 PPT2 ZNF480 PHF12 HDAC8 ZW10 CYB5D1 OPA1 IRF2BP1 RPS12 THRAP3 USP5 TTC14 MRPL46
LINS1 EMG1 EMILIN1 MXI1 SLC39A9 RPL11 RANBP10 DDX47 PSMA6 ZNF691 PSMD7 PRPF4 MRPS31 TTC1 CDC26 LSM5 UBE4A NME7 ETFDH ITPR1 CHAC2 PES1 ZNF565 GHITM COPS5
PEF1 NUDT5 ENY2 ZNF599 PRKCSH MRPL32 ZNF226 DAAM1 DDX23 BTRC OCIAD1 ZNF570 SLC35B4 CDK8 ACTR6 USP48 FBXO38 TOB2 CACYBP GGA1 ZNF613 ARL15 FNTB ZNF688 NOLC1
MCM3 RPP30 ZNF175 HEATR1 ZNF219 HEXIM2 BCLAF1 TAF11 OSGEPL1 RPS26 BOLA1 SYVN1 SLC35B1 SEC24C BANP INVS UBE2V1 KIF15 RIOK2 ACP1 METAP2 PRKD2 ZNF573 DDX21 CAND1
ZNF668 CBX5 ARL6 PGM2L1 PSMC4 STK40 CNOT1 NOSIP RRAGB TMEM59 TOP3A MBD1 CDK5 RBM19 ZBTB40 MED6 RPS9 NUP107 SHMT2 EIF2B1 RNF121 MAP3K7 WDR12 SIRT4 RNF34
GNG3 RPL32 MORF4L1 SUPT4H1 CTDSPL2 DDX28 HEXIM1 GRPEL2 DUS3L TMEM101 RDH11 CCT3 ATG4A PPIL1 UQCRC2 CNOT2 SUPT16H TSFM DPM2 PCM1 POLR2K ZNF157 TXNL4B HMG20A PPIL2
IPO4 ZNF207 GEMIN6 CEP290 DYNC1I2 DAD1 ZNF548 SNRPB2 TMEM115 SESN1 RPL9 ALG14 GMPR2 RABL3 GALK2 ZNF317 ZNF331 ZNF345 CUEDC2 ARID4A PRR3 RPS4Y1 PIK3C3 TRIM23 HBP1
ZNF343 RACGAP1 LTA4H NUP214 PRPSAP1 WDR81 ZNF256 NUCB1 SMARCA5 SECISBP2 AHSA1 IZUMO1 ZNF134 MPDU1 RBL1 SPTY2D1 RPS5 DCTN5 PSMA3 RPS25 SERBP1 CALCOCO1 GSPT1 RBL2 CDCA5
ARHGAP9 NFXL1 LRRC51 NUP205 RWDD1 XAB2 SUGT1 RNF167 NFKBIB RAD50 MRPL53 PFDN5 FDXR FKBP3 TMED10 DNAJB12 COG5 FBXO8 TMEM11 CLPB NDUFS5 NPAT RPS7 DCP2 GABPB2
UBR2 NDUFB5 ACBD5 NR1H2 TTC9C ZMPSTE24 TARBP2 DPAGT1 TRUB1 SCNM1 ZNF420 WDR75 SAP30 RAB5B TNFAIP1 ERGIC2 TRIP10 PSMA2 MAD2L1 CYB5B SPCS2 CCT6B ZNF2 ESPL1 PGBD4
COX7C TMBIM4 SF3B3 PSMB2 ANKRD42 TOMM40 RAD52 CDK5RAP2 GNL1 LETMD1 NDUFS2 RPL23 ZDHHC6 DHX38 SDCCAG8 RTTN SMARCAD1 ZCWPW1 SF3A3 THAP2 TRUB2 ARID1A PPP1R12C COQ4 ACP2
ATP6V1D MRPS22 BUB3 MRPL50 ZFYVE1 TSLIG1 ZNF24 RANGAP1 USP15 ZNF567 ZNF550 SLC17A7 UBL7 RBM8A KBTBD7 ZNF569 POLK PCNP SF1 CRTC2 ZNF571 SUPV3L1 CSTF1 ATG4C RAD18
PABPN1 MRPL42 DHX8 USF1 TTBK2 ARF6 TPRKB SNRPB PSMB6 IGBP1 FTL ZNF227 SNW1 ATG12 RPL27 TMEM69 DAXX ATG3 RPL41 PAFAH2 EXO1 GABPA SON NUP155 UQCRH
M6PR BET1 EIF2S1 LDHA LIAS CA11 AAAS ZNF181 GOSR2 MFAP1 ING4 RPS14 HCK ILF3 GABARAP TYW2 SETDB2 PEX12 TP53 UPF2 ZNF337 CAPN10 CHM CCDC25 RPL34
SNRPA MRPL52 PLA2G6 PPP1R10 SMUG1 LMAN2 TRIP11 PRCC MAP3K11 FANCG ZC3H10 CCDC59 TMTC3 MRFAP1L1 MRPL33 CKS1B TNPO3 PHF5A ZNF143 C1D ZNF17 WBP11 RAD51AP1 RPL26L1 TANK
COX17 VAPA BCAS3 USP16 CRADD LSM8 COQ7 SNX17 NTAN1 DARS2 ARF4 KBTBD8 ZNF583 SUPT7L SP1 BRD8 MON1B RBBP5 ZNF304 BANF1 PEX13 PPIL3 NDUFB3 CNOT4 MRPL54
TSSC4 MRPL22 ZNF529 STXBP5 BLZF1 JTB ELF2 ZNF224 EXOC4 PSMC3 ANAPC5 IK LCP1 ARV1 XRCC4 LRFN3 ZNF180 TXN2 ZMAT2 ST7L MRPS21 DCAKD CTF1 POLR3F CLASP1
UBE3B YME1L1 TFIP11 INCENP ADAT1 PSENEN STK11IP CSTF2T THTPA HIGD2A UBAP2 NEDD8 TMEM33 EXOSC1 COPS2 SNRPA1 ERCC5 ERAL1 ABT1 ASXL2 SNRPG PSMD10 BUB1B WBP2 TFPT
KBTBD6 MRPS16 HCFC1R1 ECH1 GSK3A MDH1 XRN1 ZNF133 ZRANB3 ZNF576 SEL1L ELP3 RPS18 BCCIP TRPC4AP ZNF79 IDH3B STAMBP MRPS33 CPEB4 ZNF551 PA2G4 SNRPD3 RBM3 RTEL1
SHC1 RPL7 GGPS1 PSMC5 POLR2H APEX2 ARL1 NVL PEX26 MRPS25 RPIA RPS27 PUS3 TNPO2 DHPS NBR1 FTSJ3 AAK1 ST13 UBR1 COX6C CHMP2A EAF1 MAX ANAPC7
NUP153 MTRF1 GLG1 RECQL5 ZNF26 CCNT2 DDX19A SNRPC ZNF530 ZNF549 MRPL11 EIF2S3 CCNT1 MCRS1 ZFYVE19 ZNF302 TMEM102 CBR4 DNAJA3 LAS1L RPL35A ORMDL3 PPRC1 CSDE1 ZNF225
GRWD1 MAP2K6 ZNF12 ZNF394 TBC1D15 MRPL24 ZCCHC8 USP8 NFATC3 FANCM PSMA5 RPS29 UFC1 AZI2 TOPORS TIMM9 RPS27A DLG4 CXXC1 MON2 PHF23 RUVBL2 ING3 ZNF566 EIF2A
METTL3 BNIP2 NMT1 MTR MFNG SMCR8 COX10 TSG101 NCLN CCDC28A GTF2H4 MRPL1 GTF2B PSMB5 WNK1 CWF19L1 PPP2R5C ATF6 RASIP1 FKBPL HSPH1 RIC8B
